Disease: hereditary sensory and autonomic neuropathy type 7
Species: Mus musculus
Database: Rat Genome Database disease ontology annotations
Description: A hereditary sensory and autonomic neuropathy characterized by insensitivity to pain, mild muscle weakness, delayed motor development, hyperhidrosis and gastrointestinal dysfunction that has material basis in heterozygous mutation in the SCN11A gene on chromosome 3p22.
Identifier: DOID:0070149
Synonyms: congenital insensitivity to pain with gastrointestinal dysfunction and hyperhidrosis; hereditary sensory and autonomic neuropathy, type VII; HSAN7; HSAN VII
Parent terms: is a hereditary sensory and autonomic neuropathy; is a autosomal dominant disease; is a Congenital Pain Insensitivity
Evidence codes: IAGP association of genotype and phenotype; ISO sequence orthology

Genes annotated directly (1):
- Scn11a (sodium channel, voltage-gated, type XI, alpha): IAGP from MouseDO; ISO from OMIM; ISO from ClinVar PMID:16199547
